microRNA set: TRIM56
Species: Homo sapiens
Database: miEAA, miRTarBase mature

microRNAs (34):
- hsa-miR-1-3p
- hsa-miR-1253
- hsa-miR-1299
- hsa-miR-192-3p
- hsa-miR-200b-3p
- hsa-miR-200c-3p
- hsa-miR-206
- hsa-miR-374c-5p
- hsa-miR-3929
- hsa-miR-4251
- hsa-miR-429
- hsa-miR-4434
- hsa-miR-4478
- hsa-miR-4516
- hsa-miR-4531
- hsa-miR-4534
- hsa-miR-4662a-5p
- hsa-miR-4716-5p
- hsa-miR-495-5p
- hsa-miR-5189-3p
- hsa-miR-5703
- hsa-miR-6128
- hsa-miR-613
- hsa-miR-615-5p
- hsa-miR-6501-5p
- hsa-miR-653-5p
- hsa-miR-655-3p
- hsa-miR-6770-5p
- hsa-miR-6793-3p
- hsa-miR-6890-5p
- hsa-miR-7704
- hsa-miR-8082
- hsa-miR-8084
- hsa-miR-875-3p
